SIRPD (Homo sapiens): relations recorded in curated interaction databases

SIRPD interacts with ADAM10 (BioGRID) [PMID 33961781]; ADAM21 (BioGRID) [PMID 33961781]; ADAM9 (BioGRID) [PMID 33961781]; ADAMTS7 (BioGRID) [PMID 33961781]; ANKRD46 (BioGRID) [PMID 33961781]; APLP2 (BioGRID) [PMID 33961781]; BMP8B (BioGRID) [PMID 33961781]; CACNA2D2 (BioGRID) [PMID 33961781]; CD151 (BioGRID) [PMID 33961781]; CELSR1 (BioGRID) [PMID 33961781]; CELSR2 (BioGRID) [PMID 33961781]; CERCAM (BioGRID) [PMID 33961781]; CHRD (BioGRID) [PMID 33961781]; CHRNA5 (BioGRID) [PMID 33961781]; CILP2 (BioGRID) [PMID 33961781]; CLPTM1 (BioGRID) [PMID 33961781]; COL6A2 (BioGRID) [PMID 33961781]; CRELD2 (BioGRID) [PMID 33961781]; CSPG4 (BioGRID) [PMID 33961781]; DGCR2 (BioGRID) [PMID 33961781]; DIRAS2 (IntAct/BioGRID) [PMID 28514442, 33961781]; DSC2 (BioGRID) [PMID 33961781]; EPDR1 (IntAct/BioGRID) [PMID 28514442, 33961781]; EXT2 (BioGRID) [PMID 33961781]; FGFR3 (BioGRID) [PMID 33961781].
SIRPD interacts with FGFR4 (BioGRID) [PMID 33961781]; FRAS1 (BioGRID) [PMID 33961781]; FUT11 (BioGRID) [PMID 33961781]; FZD6 (BioGRID) [PMID 33961781]; GALNT12 (BioGRID) [PMID 33961781]; GALNT18 (BioGRID) [PMID 33961781]; GAS6 (BioGRID) [PMID 33961781]; GUSB (BioGRID) [PMID 33961781]; HIKESHI (IntAct/BioGRID) [PMID 28514442, 33961781]; HLA-DQB1 (BioGRID) [PMID 33961781]; HLA-DRB1 (BioGRID) [PMID 33961781]; HLA-F (BioGRID) [PMID 33961781]; HSPG2 (BioGRID) [PMID 33961781]; IDUA (BioGRID) [PMID 33961781]; IL17RA (BioGRID) [PMID 33961781]; ITGB4 (BioGRID) [PMID 33961781]; JAG2 (BioGRID) [PMID 33961781]; LAMA5 (BioGRID) [PMID 33961781]; LAMB2 (BioGRID) [PMID 33961781]; LOXL2 (BioGRID) [PMID 33961781]; LRP5 (BioGRID) [PMID 33961781]; LRP6 (BioGRID) [PMID 33961781]; MAN2B2 (BioGRID) [PMID 33961781]; MEGF8 (BioGRID) [PMID 33961781]; MELTF (BioGRID) [PMID 33961781].
SIRPD interacts with METRN (BioGRID) [PMID 33961781]; METRNL (BioGRID) [PMID 33961781]; MGRN1 (BioGRID) [PMID 33961781]; MIA2 (BioGRID) [PMID 33961781]; MIA3 (BioGRID) [PMID 33961781]; MMP15 (BioGRID) [PMID 33961781]; NAGA (BioGRID) [PMID 33961781]; NAGLU (BioGRID) [PMID 33961781]; NOTCH1 (BioGRID) [PMID 33961781]; NT5C (IntAct/BioGRID) [PMID 28514442, 33961781]; OAF (BioGRID) [PMID 33961781]; P3H3 (BioGRID) [PMID 33961781]; P3H4 (BioGRID) [PMID 33961781]; PCSK6 (BioGRID) [PMID 33961781]; PLXNA1 (BioGRID) [PMID 33961781]; PLXNA3 (BioGRID) [PMID 33961781]; PRF1 (BioGRID) [PMID 33961781]; PROS1 (BioGRID) [PMID 33961781]; PTPRU (BioGRID) [PMID 33961781]; SELENON (BioGRID) [PMID 33961781]; SEMA3B (BioGRID) [PMID 33961781]; SEMA3C (BioGRID) [PMID 33961781]; SEZ6L2 (BioGRID) [PMID 33961781]; SIL1 (BioGRID) [PMID 33961781]; SORL1 (BioGRID) [PMID 33961781].
SIRPD interacts with SORT1 (BioGRID) [PMID 33961781]; SUN2 (BioGRID) [PMID 33961781]; TERF1 (IntAct/BioGRID) [PMID 21044950]; THBS1 (BioGRID) [PMID 33961781]; TMEM131 (BioGRID) [PMID 33961781]; TMEM132A (BioGRID) [PMID 33961781]; TTC13 (BioGRID) [PMID 33961781]; TTC17 (BioGRID) [PMID 33961781]; VWDE (BioGRID) [PMID 33961781]; ZNG1A (BioGRID) [PMID 33961781].